# contractile fiber (GO:0043292)

Organism: Danio rerio
Source: FishEnrichr library GO Cellular Component 2018
Set type: genes annotated to a Gene Ontology cellular component

Genes (13):
lmod2b, twf2, lmod3, lmod1a, tmod1, tmod2, tmod4, twf1b, lmod2a, slc23a2, lmod1b, tnnt2a, twf2b
